Mesenchymal Cell Bone Marrow Mouse
Mus musculus, Enrichr library CellMarker 2024

Set type: marker genes of a cell type
Resource: http://bio-bigdata.hrbmu.edu.cn/CellMarker/

Genes (10):
- Bmpr1a (bone morphogenetic protein receptor, type 1A)
- Bmpr2 (bone morphogenetic protein receptor type 2)
- Cdh2 (cadherin 2)
- Cel (carboxyl ester lipase)
- Col1a1 (collagen, type I, alpha 1)
- Ibsp (integrin binding sialoprotein)
- Pdgfra (platelet derived growth factor receptor, alpha polypeptide)
- Pdgfrb (platelet derived growth factor receptor, beta polypeptide)
- Prrx1 (paired related homeobox 1)
- Prrx2 (paired related homeobox 2)
